# increased protein oxidation during mitotic S phase

Organism: Schizosaccharomyces pombe
Source: PomBase single-locus phenotype annotations

A cellular process phenotype observed in the vegetative growth phase of the life cycle in which the occurrence of oxidation of one or more specific proteins, or of specific protein sites, is increased, resulting in the accumulation of proteins with oxidative modifications including carbonylated proteins, during S phase of the mitotic cell cycle.

Genes whose perturbation gives this phenotype (1):
- trx1 (thioredoxin Trx1): trx1delta (deletion, Western blot assay) PMID:28640807

Identifier: FYPO:0006115
Synonyms: increased protein oxidation during S phase of mitotic cell cycle
Parent terms: is a increased protein oxidation during vegetative growth
